# peptidyl-lysine deacetylation

Organism: Homo sapiens
Source: Harmonizome dataset GO Biological Process Annotations 2023
Set type: biological process
Association: gene-biological process associations from curated gene annotations
Measurement: association by literature curation

The removal of an acetyl group from an acetylated lysine residue in a peptide or protein. (Gene Ontology, GO_0034983)

Genes (8):
- HDAC10 (histone deacetylase 10)
- HDAC4 (histone deacetylase 4)
- HDAC6 (histone deacetylase 6)
- HDAC9 (histone deacetylase 9)
- SIRT1 (sirtuin 1)
- SIRT2 (sirtuin 2)
- SIRT3 (sirtuin 3)
- SIRT4 (sirtuin 4)

Link: http://amigo.geneontology.org/amigo/term/GO_0034983
